# LRCH2

Organism: Homo sapiens
Source: Enrichr library BioPlex 2017
Set type: proteins that physically interact with the named protein or belong to its complex
Resource: http://bioplex.hms.harvard.edu/

Genes (10):
DOCK8 SKP2 DOCK5 NPRL2 MOB1B LRCH3 ARPC3 BPNT1 CARD8 C6orf141
